GO term: structural constituent of cytoplasmic lattice
Species: Sus scrofa
Database: Gene Ontology annotations
Description: The action of a molecule that contributes to the structural integrity of cytoplasmic lattice of the the mammalian ooplasm.
Identifier: GO:0140094
Parent terms: is a structural molecule activity
Aspect: molecular function
Evidence codes: IEA electronic annotation

Genes annotated directly (2):
- A0A8W4FQ06: enables, IEA
- PADI6 (peptidyl arginine deiminase 6): enables, IEA
